# growth plate cartilage chondrocyte differentiation

Organism: Homo sapiens
Source: Gene Ontology annotations
Aspect: biological process
Evidence codes: IEA electronic annotation; ISS sequence or structural similarity

The process in which a chondroblast acquires specialized structural and/or functional features of a chondrocyte that will contribute to the growth of a bone. A chondrocyte is a polymorphic cell that forms cartilage.

Genes annotated directly (2):
- NPPC (natriuretic peptide C): involved in, ISS; IEA
- ATF2 (activating transcription factor 2): involved in, IEA

Further genes annotated to more specific terms (4):
CTDSPL2, RARG, SOX9, TSKU

Identifier: GO:0003418
Parent terms: is a chondrocyte differentiation involved in endochondral bone morphogenesis; part of growth plate cartilage development
Child terms with annotated genes: growth plate cartilage chondrocyte development (4)
